Gene set: solute:proton symporter activity
Species: Homo sapiens
Database: Harmonizome dataset GO Molecular Function Annotations 2025
Description: Catalysis of the transfer of a solute or solutes from one side of a membrane to the other according to the reaction: solute(out) + H+(out) = solute(in) + H+(in). (Gene Ontology, GO_0015295)
Link: http://amigo.geneontology.org/amigo/term/GO:0015295
Set type: molecular function
Association: gene-molecular function associations from curated gene annotations
Measurement: association by literature curation

Genes (19):
- SLC2A9 (solute carrier family 2 member 9)
- SLC15A2 (solute carrier family 15 member 2)
- CTNS (cystinosin, lysosomal cystine transporter)
- SLC25A3 (solute carrier family 25 member 3)
- SLC36A3 (solute carrier family 36 member 3)
- SLC11A2 (solute carrier family 11 member 2)
- SLC15A3 (solute carrier family 15 member 3)
- SLC16A3 (solute carrier family 16 member 3)
- SLC2A13 (solute carrier family 2 member 13)
- SLC36A1 (solute carrier family 36 member 1)
- SLC16A1 (solute carrier family 16 member 1)
- SLC15A1 (solute carrier family 15 member 1)
- SLC2A10 (solute carrier family 2 member 10)
- SLC36A2 (solute carrier family 36 member 2)
- SLC25A22 (solute carrier family 25 member 22)
- SLC17A5 (solute carrier family 17 member 5)
- SLC15A4 (solute carrier family 15 member 4)
- SLC46A1 (solute carrier family 46 member 1)
- SLC25A18 (solute carrier family 25 member 18)
